# cortical actin cytoskeleton organization (GO:0030866)

Organism: Homo sapiens
Source: miEAA, GO Annotations indirect mature

microRNAs (480):
hsa-let-7a-5p hsa-let-7b-5p hsa-let-7c-5p hsa-let-7d-5p hsa-let-7e-5p hsa-let-7f-5p hsa-let-7g-5p hsa-let-7i-5p hsa-miR-1-3p hsa-miR-101-3p hsa-miR-103a-3p hsa-miR-106a-5p hsa-miR-106b-5p hsa-miR-1183 hsa-miR-1200 hsa-miR-1229-3p hsa-miR-1236-3p hsa-miR-1237-3p hsa-miR-1238-3p hsa-miR-124-3p hsa-miR-1245a hsa-miR-1247-3p hsa-miR-1248 hsa-miR-1250-3p hsa-miR-125b-5p
hsa-miR-126-3p hsa-miR-1271-3p hsa-miR-1273h-5p hsa-miR-1277-5p hsa-miR-128-3p hsa-miR-1281 hsa-miR-1285-3p hsa-miR-129-5p hsa-miR-1293 hsa-miR-1295b-5p hsa-miR-1297 hsa-miR-1303 hsa-miR-1304-3p hsa-miR-1305 hsa-miR-130a-3p hsa-miR-132-3p hsa-miR-1324 hsa-miR-133a-3p hsa-miR-133b hsa-miR-134-5p hsa-miR-1343-3p hsa-miR-135a-5p hsa-miR-137-3p hsa-miR-138-5p hsa-miR-139-5p
hsa-miR-140-3p hsa-miR-142-3p hsa-miR-143-3p hsa-miR-144-5p hsa-miR-145-5p hsa-miR-1468-3p hsa-miR-146a-5p hsa-miR-148a-3p hsa-miR-148b-3p hsa-miR-149-3p hsa-miR-149-5p hsa-miR-150-5p hsa-miR-151a-3p hsa-miR-153-5p hsa-miR-1537-3p hsa-miR-1538 hsa-miR-155-3p hsa-miR-155-5p hsa-miR-15a-5p hsa-miR-15b-5p hsa-miR-16-5p hsa-miR-17-5p hsa-miR-181a-5p hsa-miR-181b-5p hsa-miR-181c-5p
hsa-miR-181d-5p hsa-miR-182-5p hsa-miR-183-3p hsa-miR-186-5p hsa-miR-187-3p hsa-miR-18a-3p hsa-miR-18a-5p hsa-miR-18b-5p hsa-miR-1909-3p hsa-miR-190a-3p hsa-miR-1912-3p hsa-miR-193b-3p hsa-miR-193b-5p hsa-miR-195-5p hsa-miR-196a-5p hsa-miR-196b-5p hsa-miR-1972 hsa-miR-199a-5p hsa-miR-19a-3p hsa-miR-200b-3p hsa-miR-200c-3p hsa-miR-203a-3p hsa-miR-20a-3p hsa-miR-20a-5p hsa-miR-20b-5p
hsa-miR-21-5p hsa-miR-211-3p hsa-miR-2116-5p hsa-miR-214-5p hsa-miR-216b-3p hsa-miR-218-5p hsa-miR-219a-2-3p hsa-miR-219b-3p hsa-miR-22-5p hsa-miR-2276-5p hsa-miR-2278 hsa-miR-23a-5p hsa-miR-23b-5p hsa-miR-24-3p hsa-miR-2467-3p hsa-miR-25-5p hsa-miR-26a-5p hsa-miR-26b-5p hsa-miR-29a-3p hsa-miR-29b-3p hsa-miR-29c-3p hsa-miR-300 hsa-miR-302f hsa-miR-3074-5p hsa-miR-30a-5p
hsa-miR-30b-3p hsa-miR-30b-5p hsa-miR-30c-1-3p hsa-miR-30c-2-3p hsa-miR-30c-5p hsa-miR-30d-5p hsa-miR-30e-5p hsa-miR-3118 hsa-miR-3122 hsa-miR-3124-3p hsa-miR-3149 hsa-miR-3163 hsa-miR-3164 hsa-miR-3165 hsa-miR-3170 hsa-miR-3180-5p hsa-miR-3183 hsa-miR-3185 hsa-miR-3187-5p hsa-miR-3202 hsa-miR-329-3p hsa-miR-335-3p hsa-miR-335-5p hsa-miR-340-5p hsa-miR-34a-5p
hsa-miR-34c-3p hsa-miR-3609 hsa-miR-3615 hsa-miR-3616-5p hsa-miR-362-3p hsa-miR-3622a-5p hsa-miR-3622b-5p hsa-miR-363-5p hsa-miR-3646 hsa-miR-3649 hsa-miR-3662 hsa-miR-3675-3p hsa-miR-3685 hsa-miR-3688-3p hsa-miR-3688-5p hsa-miR-3689a-3p hsa-miR-3689b-3p hsa-miR-3689c hsa-miR-3692-3p hsa-miR-371a-5p hsa-miR-371b-5p hsa-miR-372-5p hsa-miR-373-5p hsa-miR-375-3p hsa-miR-376c-3p
hsa-miR-378j hsa-miR-379-3p hsa-miR-380-3p hsa-miR-383-3p hsa-miR-383-5p hsa-miR-3913-3p hsa-miR-3913-5p hsa-miR-3915 hsa-miR-3923 hsa-miR-3925-3p hsa-miR-3928-3p hsa-miR-3929 hsa-miR-3941 hsa-miR-3945 hsa-miR-411-3p hsa-miR-411-5p hsa-miR-423-5p hsa-miR-424-5p hsa-miR-4253 hsa-miR-4257 hsa-miR-4258 hsa-miR-4262 hsa-miR-4273 hsa-miR-4284 hsa-miR-4289
hsa-miR-4307 hsa-miR-4308 hsa-miR-4310 hsa-miR-4324 hsa-miR-4421 hsa-miR-4423-3p hsa-miR-4434 hsa-miR-4445-5p hsa-miR-4446-3p hsa-miR-4452 hsa-miR-4453 hsa-miR-4455 hsa-miR-4458 hsa-miR-4465 hsa-miR-4468 hsa-miR-4469 hsa-miR-4477a hsa-miR-4478 hsa-miR-448 hsa-miR-4483 hsa-miR-4485-5p hsa-miR-4492 hsa-miR-4495 hsa-miR-4496 hsa-miR-4498
hsa-miR-4500 hsa-miR-4501 hsa-miR-4505 hsa-miR-450a-1-3p hsa-miR-4510 hsa-miR-4516 hsa-miR-451a hsa-miR-452-3p hsa-miR-452-5p hsa-miR-4536-5p hsa-miR-4537 hsa-miR-4538 hsa-miR-4643 hsa-miR-4650-5p hsa-miR-4659a-3p hsa-miR-4659b-3p hsa-miR-466 hsa-miR-4662a-5p hsa-miR-4672 hsa-miR-4677-5p hsa-miR-4684-5p hsa-miR-4690-3p hsa-miR-4691-5p hsa-miR-4704-5p hsa-miR-4708-5p
hsa-miR-4713-5p hsa-miR-4717-3p hsa-miR-4723-3p hsa-miR-4728-5p hsa-miR-4729 hsa-miR-4732-3p hsa-miR-4733-3p hsa-miR-4735-3p hsa-miR-4735-5p hsa-miR-4745-3p hsa-miR-4747-3p hsa-miR-4747-5p hsa-miR-4753-5p hsa-miR-4768-5p hsa-miR-4770 hsa-miR-4772-5p hsa-miR-4773 hsa-miR-4775 hsa-miR-4778-3p hsa-miR-4789-3p hsa-miR-4789-5p hsa-miR-4795-5p hsa-miR-4796-3p hsa-miR-485-5p hsa-miR-486-5p
hsa-miR-488-3p hsa-miR-489-3p hsa-miR-497-5p hsa-miR-498-5p hsa-miR-5001-5p hsa-miR-5007-3p hsa-miR-5008-5p hsa-miR-5011-5p hsa-miR-503-5p hsa-miR-506-3p hsa-miR-5093 hsa-miR-511-3p hsa-miR-515-5p hsa-miR-5189-5p hsa-miR-5193 hsa-miR-5195-3p hsa-miR-5196-5p hsa-miR-519d-3p hsa-miR-519d-5p hsa-miR-519e-5p hsa-miR-520a-3p hsa-miR-520a-5p hsa-miR-525-5p hsa-miR-526b-3p hsa-miR-544a
hsa-miR-544b hsa-miR-548aa hsa-miR-548ac hsa-miR-548ae-3p hsa-miR-548ah-3p hsa-miR-548ah-5p hsa-miR-548aj-3p hsa-miR-548aj-5p hsa-miR-548am-3p hsa-miR-548ap-3p hsa-miR-548aq-3p hsa-miR-548as-3p hsa-miR-548at-3p hsa-miR-548aw hsa-miR-548ay-3p hsa-miR-548bb-3p hsa-miR-548c-3p hsa-miR-548d-3p hsa-miR-548e-5p hsa-miR-548f-5p hsa-miR-548g-3p hsa-miR-548g-5p hsa-miR-548h-3p hsa-miR-548j-3p hsa-miR-548t-3p
hsa-miR-548x-3p hsa-miR-548x-5p hsa-miR-548z hsa-miR-550a-3-5p hsa-miR-550a-5p hsa-miR-5579-3p hsa-miR-5580-3p hsa-miR-5582-3p hsa-miR-5587-5p hsa-miR-564 hsa-miR-5681b hsa-miR-5685 hsa-miR-5689 hsa-miR-5690 hsa-miR-5695 hsa-miR-5696 hsa-miR-5697 hsa-miR-5699-3p hsa-miR-5703 hsa-miR-573 hsa-miR-574-5p hsa-miR-576-5p hsa-miR-5787 hsa-miR-579-3p hsa-miR-582-5p
hsa-miR-583 hsa-miR-584-3p hsa-miR-584-5p hsa-miR-590-3p hsa-miR-593-3p hsa-miR-603 hsa-miR-6079 hsa-miR-6088 hsa-miR-6090 hsa-miR-612 hsa-miR-6127 hsa-miR-6129 hsa-miR-6130 hsa-miR-6132 hsa-miR-6133 hsa-miR-6134 hsa-miR-616-5p hsa-miR-625-3p hsa-miR-629-3p hsa-miR-642a-5p hsa-miR-6500-3p hsa-miR-6507-5p hsa-miR-6511b-5p hsa-miR-6513-5p hsa-miR-6514-3p
hsa-miR-6515-3p hsa-miR-652-3p hsa-miR-655-5p hsa-miR-658 hsa-miR-660-3p hsa-miR-664a-3p hsa-miR-664b-3p hsa-miR-665 hsa-miR-670-3p hsa-miR-671-5p hsa-miR-6717-5p hsa-miR-6719-3p hsa-miR-6722-3p hsa-miR-6731-5p hsa-miR-6739-3p hsa-miR-6742-3p hsa-miR-6745 hsa-miR-6746-5p hsa-miR-6748-3p hsa-miR-6748-5p hsa-miR-6749-3p hsa-miR-6753-5p hsa-miR-6756-5p hsa-miR-6758-3p hsa-miR-6766-5p
hsa-miR-6767-3p hsa-miR-6768-3p hsa-miR-6769a-5p hsa-miR-6769b-3p hsa-miR-6769b-5p hsa-miR-6771-3p hsa-miR-6771-5p hsa-miR-6779-3p hsa-miR-6779-5p hsa-miR-6780a-5p hsa-miR-6783-3p hsa-miR-6785-5p hsa-miR-6788-5p hsa-miR-6791-3p hsa-miR-6792-3p hsa-miR-6799-5p hsa-miR-6801-5p hsa-miR-6811-3p hsa-miR-6811-5p hsa-miR-6818-3p hsa-miR-6820-3p hsa-miR-6828-5p hsa-miR-6829-3p hsa-miR-6832-5p hsa-miR-6833-3p
hsa-miR-6836-5p hsa-miR-6838-3p hsa-miR-6838-5p hsa-miR-6839-5p hsa-miR-6845-3p hsa-miR-6852-5p hsa-miR-6855-5p hsa-miR-6860 hsa-miR-6862-5p hsa-miR-6867-3p hsa-miR-6867-5p hsa-miR-6868-3p hsa-miR-6871-5p hsa-miR-6873-3p hsa-miR-6873-5p hsa-miR-6875-3p hsa-miR-6878-5p hsa-miR-6883-5p hsa-miR-6884-5p hsa-miR-6890-3p hsa-miR-6890-5p hsa-miR-6892-3p hsa-miR-6895-3p hsa-miR-7106-5p hsa-miR-7108-3p
hsa-miR-7113-5p hsa-miR-7152-5p hsa-miR-7156-5p hsa-miR-7157-5p hsa-miR-7158-5p hsa-miR-7160-5p hsa-miR-7162-3p hsa-miR-762 hsa-miR-7854-3p hsa-miR-7977 hsa-miR-8053 hsa-miR-8060 hsa-miR-8069 hsa-miR-8079 hsa-miR-8085 hsa-miR-8485 hsa-miR-887-5p hsa-miR-889-3p hsa-miR-891a-3p hsa-miR-9-3p hsa-miR-922 hsa-miR-92a-3p hsa-miR-93-3p hsa-miR-93-5p hsa-miR-939-3p
hsa-miR-942-5p hsa-miR-944 hsa-miR-95-5p hsa-miR-96-3p hsa-miR-98-5p
